Curated Gene Ontology annotations of one organism
Evidence codes: ISS sequence or structural similarity

S-(hydroxymethyl)glutathione dehydrogenase (NAD+) activity (molecular function, GO:0106322)
- fdh (S-(hydroxymethyl)glutathione dehydrogenase): enables, ISS

S-(hydroxymethyl)glutathione dehydrogenase (NADP+) activity (molecular function, GO:0106321)
- fdh: enables, ISS

S-nitrosoglutathione reductase (NADH) activity (molecular function, GO:0080007)
- fdh: enables, ISS

alcohol dehydrogenase (NAD+) activity (molecular function, GO:0004022)
- fdh: enables, ISS

Organism: Methylobacter marinus
